GO term: regulation of endothelial cell migration
Species: Homo sapiens
Database: Gene Ontology annotations
Description: Any process that modulates the rate, frequency, or extent of the orderly movement of an endothelial cell into the extracellular matrix to form an endothelium.
Identifier: GO:0010594
Parent terms: is a regulation of cell migration
Regulates: regulates endothelial cell migration
Child terms with annotated genes: positive regulation of endothelial cell migration (133); negative regulation of endothelial cell migration (101); regulation of blood vessel endothelial cell migration (156); regulation of endothelial cell chemotaxis (24)
Aspect: biological process
Evidence codes: IDA direct assay; IEA electronic annotation; IMP mutant phenotype; ISS sequence or structural similarity; TAS traceable author statement

Genes annotated directly (9):
- PDPK1 (3-phosphoinositide dependent protein kinase 1): involved in, IEA
- PTN (pleiotrophin): involved in, ISS
- BMPER (BMP binding endothelial regulator): involved in, IDA PMID:18787191
- RHOJ (ras homolog family member J): involved in, IMP PMID:30158707
- SEMA4A (semaphorin 4A): involved in, IEA
- PTK2 (protein tyrosine kinase 2): involved in, TAS PMID:20552554
- GLUL (glutamate-ammonia ligase): involved in, IDA PMID:30158707
- CEACAM1 (CEA cell adhesion molecule 1): involved in, ISS
- EMP2 (epithelial membrane protein 2): involved in, IDA PMID:23334331

Further genes annotated to more specific terms (225):
AAMP, ABL1, ACVRL1, ADAM17, ADAMTS9, ADGRB1, AGT, AGTR2, AKT1, AKT2, AKT3, AMOT, ANGPT1, ANGPT2, ANGPT4, ANXA1, ANXA3, APOE, APOH, ATOH8, ATP2B4, ATP5F1A, ATP5F1B, BCAR1, BCAS3,
BMP10, BSG, CALR, CARD10, CD40, CIB1, CRIPTO, CSNK2B, CXCL13, DAB2IP, DCN, DLL4, DNAJA4, EDN1, EFNA1, EGF, EMC10, EPHA2, ETS1, FGF1, FGF16, FGF18, FGF2, FGF4, FGFBP1,
FGFR1, FLT4, FOXC2, FOXP1, FUT1, GAB1, GADD45A, GATA2, GATA3, GDF2, GFUS, GPI, GPLD1, GREM1, GRN, HDAC5, HDAC7, HDAC9, HIF1A, HMGB1, HMGB1P1, HMOX1, HRG, HSPB1, ITGB1BP1,
ITGB3, JCAD, JUP, KDR, KLF4, KRIT1, LCN2, LGMN, MAP2K3, MAP2K5, MECP2, MEF2C, MEOX2, MET, MIR101-1, MIR10A, MIR10B, MIR126, MIR129-1, MIR132, MIR133B, MIR135B, MIR137, MIR143, MIR146A,
MIR149, MIR150, MIR152, MIR15A, MIR15B, MIR16-1, MIR1908, MIR193A, MIR196A1, MIR199A1, MIR19B1, MIR200A, MIR200B, MIR200C, MIR204, MIR205, MIR206, MIR20A, MIR21, MIR210, MIR212, MIR22, MIR221, MIR2355, MIR23A,
MIR24-1, MIR26A1, MIR27A, MIR27B, MIR296, MIR29A, MIR29C, MIR30A, MIR31, MIR320A, MIR329-1, MIR342, MIR361, MIR410, MIR424, MIR483, MIR487B, MIR492, MIR494, MIR495, MIR497, MIR499A, MIR503, MIR505, MIR640,
MIR885, MIR92A1, MIR939, MIRLET7A1, MIRLET7B, MIRLET7F1, MMRN2, NF1, NFE2L2, NOS3, NOTCH1, NR2F2, NRP1, NRP2, NUS1, P2RX4, PATZ1, PDCD10, PDCD6, PDGFB, PIK3C2A, PIK3CB, PIK3CD, PIK3CG, PLCG1,
PLG, PLK2, PLPP3, PPARG, PRCP, PRKCA, PRKD1, PRKD2, PROX1, PTGS2, PTK2B, PTPRM, RAC1, RGCC, RHOA, RHOB, RIN2, RRAS, SASH1, SCARB1, SEMA5A, SERPINF1, SH3BP1, SIRT1, SLIT2,
SMOC2, SP1, SP100, SPARC, SPRED1, SRPX2, STARD13, STAT5A, STC1, SVBP, SYNJ2BP, TBXA2R, TEK, TGFB1, TGFBR3, THBS1, TMEM201, TMSB4X, TNF, VASH1, VEGFA, VEGFC, WNT5A, ZC3H12A, ZNF580
